GO term: maturation of 5.8S rRNA
Species: Gallus gallus
Database: Gene Ontology annotations
Description: Any process involved in the maturation of a precursor 5.8S ribosomal RNA (rRNA) molecule into a mature 5.8S rRNA molecule.
Identifier: GO:0000460
Parent terms: is a rRNA processing
Child terms with annotated genes: maturation of 5.8S rRNA from tricistronic rRNA transcript (SSU-rRNA, 5.8S rRNA, LSU-rRNA) (23)
Aspect: biological process
Evidence codes: IBA biological aspect of ancestor; IEA electronic annotation

Genes annotated directly (1):
- SKIV2L2 (Ski2 like RNA helicase 2): involved in, IBA; IEA

Genes annotated directly: involved in, IBA (4):
- C1D (C1D nuclear receptor corepressor)
- MAK16 (MAK16 homolog)
- LAS1L (LAS1 like, ribosome biogenesis factor)
- EIF6 (eukaryotic translation initiation factor 6)

Genes annotated directly: involved in, IEA (5):
ERI1 NOL9 PRKDC BOP1 EXOSC10

Further genes annotated to more specific terms (19):
ERI2, ERI3, EXOSC1, EXOSC2, EXOSC3, EXOSC8, FCF1, FTSJ3, NSA2, PES1, POP1, RPF1, RPL37, RPS21, RRP15, RRP9, RRS1, URB1, WDR12
